Relations of Homo sapiens NR2C1 in curated interaction databases, through Pathway Commons

NR2C1 interacts with APEX1 (BioGRID) [PMID 34079125]; AR (BioGRID/HPRD) [PMID 12949936]; CHD4 (BioGRID) [PMID 21670149]; DNMT1 (BioGRID) [PMID 21670149]; ELF1 (IntAct/BioGRID) [PMID 35140242]; ELF2 (IntAct/BioGRID) [PMID 35140242]; ELK3 (IntAct/BioGRID) [PMID 35140242]; ESR1 (IntAct/BioGRID/HPRD) [PMID 12093804]; ETV3 (IntAct/BioGRID) [PMID 35140242]; ETV7 (IntAct/BioGRID) [PMID 35140242]; FBXO38 (BioGRID) [PMID 30804394]; FEV (IntAct/BioGRID) [PMID 35140242]; FOXL2 (BioGRID) [PMID 22544055]; H3-3A (BioGRID) [PMID 36089195]; H3-3B (BioGRID) [PMID 36089195]; H3C1 (BioGRID) [PMID 36089195]; H3C10 (BioGRID) [PMID 36089195]; H3C11 (BioGRID) [PMID 36089195]; H3C12 (BioGRID) [PMID 36089195]; H3C2 (BioGRID) [PMID 36089195]; H3C3 (BioGRID) [PMID 36089195]; H3C4 (BioGRID) [PMID 36089195]; H3C6 (BioGRID) [PMID 36089195]; H3C7 (BioGRID) [PMID 36089195]; H3C8 (BioGRID) [PMID 36089195].
NR2C1 interacts with HCFC1 (BioGRID) [PMID 21670149]; HDAC1 (BioGRID) [PMID 21670149]; HDAC2 (BioGRID) [PMID 21670149]; HDAC3 (BioGRID/HPRD) [PMID 11463856, 12943985, 14521922, 19204783, 21670149]; HDAC4 (BioGRID/HPRD) [PMID 11463856, 12943985]; HNF1B (IntAct/BioGRID) [PMID 35140242]; HNF4A (IntAct/BioGRID) [PMID 35140242]; JAZF1 (BioGRID) [PMID 33961781]; KDM1A (BioGRID) [PMID 21670149]; KLF12 (IntAct/BioGRID) [PMID 35140242]; KLF16 (IntAct/BioGRID) [PMID 35140242]; KLF3 (IntAct/BioGRID) [PMID 35140242]; KLF5 (IntAct/BioGRID) [PMID 35140242]; KLF8 (IntAct/BioGRID) [PMID 35140242]; KLF9 (IntAct/BioGRID) [PMID 35140242]; LHX2 (IntAct/BioGRID) [PMID 35140242]; LHX3 (IntAct/BioGRID) [PMID 35140242]; LHX4 (IntAct/BioGRID) [PMID 35140242]; MBD3 (BioGRID) [PMID 21670149]; MTA1 (BioGRID) [PMID 21670149]; MTA2 (BioGRID) [PMID 21670149]; MYB (IntAct/BioGRID) [PMID 35140242]; MYC (BioGRID) [PMID 30415952]; MYOD1 (IntAct/BioGRID) [PMID 35140242]; NAA40 (BioGRID) [PMID 33916271].
NR2C1 interacts with NCOR1 (BioGRID) [PMID 30463901]; NFIA (IntAct/BioGRID) [PMID 35140242]; NFIB (IntAct/BioGRID) [PMID 35140242]; NFIC (IntAct/BioGRID) [PMID 35140242]; NFIX (IntAct/BioGRID) [PMID 35140242]; NFYC (IntAct/BioGRID) [PMID 35140242]; NONO (BioGRID) [PMID 21670149]; NPM1 (BioGRID) [PMID 32296183]; NR2C2 (BioGRID/HPRD) [PMID 12093744, 21670149, 30463901]; NRIP1 (IntAct/HPRD) [PMID 9774688, 35914814]; NUDT3 (IntAct/BioGRID) [PMID 21900206]; NUP43 (BioGRID) [PMID 37689310]; PARP1 (BioGRID) [PMID 34079125]; PAX6 (IntAct/BioGRID) [PMID 35140242]; PAX7 (IntAct/BioGRID) [PMID 35140242]; PAX9 (IntAct/BioGRID) [PMID 35140242]; PML (BioGRID) [PMID 19204783, 21360626, 32296183, 34795231]; POLD3 (BioGRID) [PMID 21670149]; PSPC1 (BioGRID) [PMID 21670149]; RARA (IntAct/BioGRID) [PMID 32296183]; RBBP4 (BioGRID) [PMID 21670149]; RBBP7 (BioGRID) [PMID 21670149]; RBM39 (BioGRID) [PMID 21670149]; RCOR1 (BioGRID) [PMID 21670149]; SFPQ (BioGRID) [PMID 21670149].
NR2C1 interacts with SIN3A (BioGRID) [PMID 21670149]; SMARCA4 (BioGRID) [PMID 21670149]; SNRNP40 (BioGRID) [PMID 37689310]; SOX15 (IntAct/BioGRID) [PMID 35140242]; SOX2 (IntAct/BioGRID) [PMID 28794006, 35140242]; SOX6 (IntAct/BioGRID) [PMID 35140242]; TBXT (IntAct/BioGRID) [PMID 35140242]; TEAD1 (IntAct/BioGRID) [PMID 35140242]; TERF2IP (BioGRID) [PMID 34079125]; TLX1 (IntAct/BioGRID) [PMID 35140242]; TLX2 (IntAct/BioGRID) [PMID 35140242]; TLX3 (IntAct/BioGRID) [PMID 35140242]; TP53BP1 (IntAct/BioGRID) [PMID 29656893]; TRIM28 (BioGRID) [PMID 21670149]; VSX1 (IntAct/BioGRID) [PMID 35140242].